Organism: Homo sapiens
Source: Gene Ontology annotations
Aspect: biological process
Evidence codes: IEA electronic annotation; ISS sequence or structural similarity

Genes annotated directly (3):
- P2RY2 (purinergic receptor P2Y2): involved in, ISS PMID:11390975
- ADORA1 (adenosine A1 receptor): involved in, IEA; ISS PMID:11390975
- P2RY1 (purinergic receptor P2Y1): involved in, IEA; ISS PMID:11390975

Genes annotated directly: involved in, IEA (11):
GPR171, GPR34, GPR87, P2RY11, P2RY12, P2RY13, P2RY14, P2RY4, P2RY6, P2RY8, PTAFR

GO term: G protein-coupled purinergic nucleotide receptor signaling pathway
A G protein-coupled receptor signaling pathway initiated by an extracellular purine nucleotide binding to its receptor, and ending with the regulation of a downstream cellular process.
Identifier: GO:0035589
Synonyms: G-protein coupled purinergic nucleotide receptor signaling pathway; G-protein coupled purinergic nucleotide receptor signalling pathway; P2Y receptor signaling pathway
Parent terms: is a purinergic nucleotide receptor signaling pathway
